Relations of Homo sapiens CLDN16 in curated interaction databases, through Pathway Commons

CLDN16 interacts with APP (BioGRID) [PMID 21832049]; CLDN19 (IntAct/DIP) [PMID 19706394, 22373575]; DTX3L (HPRD) [PMID 12670957]; TJP1 (HPRD) [PMID 14628289].